Organism: Nakaseomyces glabratus CBS 138
Source: Gene Ontology annotations
Aspect: biological process
Evidence codes: IEA electronic annotation

Genes annotated directly (1):
- CAGL0E05720g: acts upstream of or within, IEA

Further genes annotated to more specific terms (3):
CAGL0J11638g, CAGL0J01507g, CAGL0D02684g

GO term: attachment of meiotic spindle microtubules to kinetochore
The cellular process in which spindle microtubules become physically associated with the proteins making up the kinetochore complex in meiosis.
Identifier: GO:0051316
Synonyms: attachment of spindle microtubules to meiotic chromosome
Parent terms: is a attachment of spindle microtubules to kinetochore; is a meiotic cell cycle process; part of meiotic metaphase chromosome alignment
Child terms with annotated genes: spindle attachment to meiosis I kinetochore (2); attachment of meiotic spindle microtubules to meiosis II kinetochore (1)
